# intrinsic component of organelle membrane

Organism: Homo sapiens
Source: Harmonizome dataset COMPARTMENTS Text-mining Protein Localization Evidence Scores
Set type: cellular component
Association: protein-cellular component associations from automated text-mining of biomedical literature
Measurement: association by text-mining

The component of the organelle membrane consisting of the gene products that have some covalently attached part (e.g. peptide sequence or GPI anchor) which spans or is embedded in one or both leaflets of the membrane. (Gene Ontology, GO_0031300)

Genes (124):
- AFG3L2 (AFG3 like matrix AAA peptidase subunit 2)
- HLA-B (major histocompatibility complex, class I, B)
- TAPBP (TAP binding protein)
- PIGT (phosphatidylinositol glycan anchor biosynthesis class T)
- GPAA1 (glycosylphosphatidylinositol anchor attachment 1)
- SPG7 (SPG7 matrix AAA peptidase subunit, paraplegin)
- INSIG1 (insulin induced gene 1)
- INSIG2 (insulin induced gene 2)
- CALR (calreticulin)
- TAP2 (transporter 2, ATP binding cassette subfamily B member)
- HLA-A (major histocompatibility complex, class I, A)
- B2M (beta-2-microglobulin)
- PARL (presenilin associated rhomboid like)
- OMA1 (OMA1 zinc metallopeptidase)
- HLA-E (major histocompatibility complex, class I, E)
- CANX (calnexin)
- ERLIN2 (ER lipid raft associated 2)
- AMFR (autocrine motility factor receptor)
- TMUB1 (transmembrane and ubiquitin like domain containing 1)
- NDUFAF3 (NADH:ubiquinone oxidoreductase complex assembly factor 3)
- DNAJC12 (DnaJ heat shock protein family (Hsp40) member C12)
- SEC61A1 (SEC61 translocon subunit alpha 1)
- CLP1 (cleavage factor polyribonucleotide kinase subunit 1)
- GOLIM4 (golgi integral membrane protein 4)
- HLA-C (major histocompatibility complex, class I, C)
- PIGK (phosphatidylinositol glycan anchor biosynthesis class K)
- HMGCR (3-hydroxy-3-methylglutaryl-CoA reductase)
- ORM2 (orosomucoid 2)
- ARL6IP1 (ARL6 interacting reticulophagy regulator 1)
- TAPBPL (TAP binding protein like)
- NDUFAF4 (NADH:ubiquinone oxidoreductase complex assembly factor 4)
- ICMT (isoprenylcysteine carboxyl methyltransferase)
- VCP (valosin containing protein)
- REEP5 (receptor accessory protein 5)
- NDUFAF6 (NADH:ubiquinone oxidoreductase complex assembly factor 6)
- TRAM1 (translocation associated membrane protein 1)
- SNRPA1 (small nuclear ribonucleoprotein polypeptide A')
- NDUFAF5 (NADH:ubiquinone oxidoreductase complex assembly factor 5)
- YME1L1 (YME1 like 1 ATPase)
- RNF139 (ring finger protein 139)
- LCMT1 (leucine carboxyl methyltransferase 1)
- GOLGA5 (golgin A5)
- PIGL (phosphatidylinositol glycan anchor biosynthesis class L)
- SCAP (SREBF chaperone)
- NDUFAF2 (NADH:ubiquinone oxidoreductase complex assembly factor 2)
- CERT1 (ceramide transporter 1)
- PDIA3 (protein disulfide isomerase family A member 3)
- PBX2 (PBX homeobox 2)
- BCAP31 (B cell receptor associated protein 31)
- REXO1L1P (REXO1 like 1, pseudogene)
- KLRC1 (killer cell lectin like receptor C1)
- REEP1 (receptor accessory protein 1)
- SCD (stearoyl-CoA desaturase)
- HYOU1 (hypoxia up-regulated 1)
- KLRD1 (killer cell lectin like receptor D1)
- GET1 (guided entry of tail-anchored proteins factor 1)
- STOML2 (stomatin like 2)
- OSBP (oxysterol binding protein)
- KLRC2 (killer cell lectin like receptor C2)
- CD4 (CD4 molecule)
- SYVN1 (synoviolin 1)
- NHS (NHS actin remodeling regulator)
- ABCB9 (ATP binding cassette subfamily B member 9)
- CD48 (CD48 molecule)
- RCE1 (Ras converting CAAX endopeptidase 1)
- PITPNM1 (phosphatidylinositol transfer protein membrane associated 1)
- DNAJB9 (DnaJ heat shock protein family (Hsp40) member B9)
- PURB (purine rich element binding protein B)
- SELENOS (selenoprotein S)
- RHBDL1 (rhomboid like 1)
- ZFYVE1 (zinc finger FYVE-type containing 1)
- HEPH (hephaestin)
- ID4 (inhibitor of DNA binding 4)
- NDUFA9 (NADH:ubiquinone oxidoreductase subunit A9)
- NXT1 (nuclear transport factor 2 like export factor 1)
- COX10 (cytochrome c oxidase assembly factor heme A:farnesyltransferase COX10)
- NDUFS2 (NADH:ubiquinone oxidoreductase core subunit S2)
- ORMDL2 (ORMDL sphingolipid biosynthesis regulator 2)
- OPA1 (OPA1 mitochondrial dynamin like GTPase)
- CLN6 (CLN6 transmembrane ER protein)
- IMMT (inner membrane mitochondrial protein)
- NPAS4 (neuronal PAS domain protein 4)
- TBCE (tubulin folding cofactor E)
- PCTP (phosphatidylcholine transfer protein)
- FLAD1 (flavin adenine dinucleotide synthetase 1)
- DAD1 (defender against cell death 1)
- CKAP4 (cytoskeleton associated protein 4)
- SEC23B (SEC23 homolog B, COPII component)
- ORMDL1 (ORMDL sphingolipid biosynthesis regulator 1)
- TPP2 (tripeptidyl peptidase 2)
- NDUFS3 (NADH:ubiquinone oxidoreductase core subunit S3)
- ITPR3 (inositol 1,4,5-trisphosphate receptor type 3)
- PCDH8 (protocadherin 8)
- CD52 (CD52 molecule)
- KCNT1 (potassium sodium-activated channel subfamily T member 1)
- SEC63 (SEC63 protein translocation regulator)
- HLA-DPB1 (major histocompatibility complex, class II, DP beta 1)
- LAP3 (leucine aminopeptidase 3)
- CPSF3 (cleavage and polyadenylation specific factor 3)
- IRF1 (interferon regulatory factor 1)
- ATL1 (atlastin GTPase 1)
- ABCB6 (ATP binding cassette subfamily B member 6 (LAN blood group))
- H6PD (hexose-6-phosphate dehydrogenase/glucose 1-dehydrogenase)
- CD74 (CD74 molecule)
- STOM (stomatin)
- TIMM23 (translocase of inner mitochondrial membrane 23)
- HTRA2 (HtrA serine peptidase 2)
- ATP5PO (ATP synthase peripheral stalk subunit OSCP)
- BACE1 (beta-secretase 1)
- PHB1 (prohibitin 1)
- COG1 (component of oligomeric golgi complex 1)
- TNS1 (tensin 1)
- COPE (coat protein complex I subunit epsilon)
- THBD (thrombomodulin)
- OCRL (OCRL inositol polyphosphate-5-phosphatase)
- PDYN (prodynorphin)
- HSPA4 (heat shock protein family A (Hsp70) member 4)
- CLN3 (CLN3 lysosomal/endosomal transmembrane protein, battenin)
- IRF2 (interferon regulatory factor 2)
- GET3 (guided entry of tail-anchored proteins factor 3, ATPase)
- RPN1 (ribophorin I)
- TSHB (thyroid stimulating hormone subunit beta)
- SRPRA (SRP receptor subunit alpha)
- TRAC (T cell receptor alpha constant)
